Organism: Homo sapiens
Source: miEAA, NPInter precursor

microRNAs (10):
hsa-mir-107 hsa-mir-137 hsa-mir-30c-1 hsa-mir-32 hsa-mir-320a hsa-mir-411 hsa-mir-448 hsa-mir-6766 hsa-mir-6838 hsa-mir-98

microRNA set: NONHSAG048419
